Organism: Homo sapiens
Source: KEA3, GTEx.coexp library
Content: genes co-expressed with the kinase across GTEx samples

Co-expressed genes (300):
ACAP2, ACTL6A, ACTR3, ADAT1, ADNP2, ALG10B, ALYREF, AMMECR1, AMMECR1L, ANKHD1, ANKLE2, ANKRD13A, APOBEC3C, APOBEC3F, AQR, ARFGEF1, ARID1A, ARID2, ASF1B, ASXL2, ATAD2B, ATAD5, ATF7IP, ATP11B, ATP7A,
ATXN3, ATXN7L1, BAZ1A, BAZ2A, BIRC6, BOD1L1, BORA, BRCA2, BRIP1, BRPF1, BRWD3, BTAF1, BUB1, BUB1B, BUD13, C4orf46, CAD, CAPZA1, CASP2, CCNK, CCNT1, CDC45, CDCA4, CDCA5, CDCA8,
CENPC, CENPH, CENPL, CEP128, CEP135, CEP152, CEPT1, CNOT1, CNOT10, CNOT9, CPSF3, CREB1, CSNK1G1, CSTF1, CTDSPL2, DCLRE1C, DCTN5, DDX19B, DDX27, DHX15, DHX16, DHX8, DHX9, DIS3, DNMT1,
DR1, DSN1, DTL, DUS2, DUSP11, ECD, EHMT1, EIF4A3, ELF1, EP300, EXOSC3, EXOSC9, EZH2, FAAP24, FAM91A1, FANCA, FANCD2, FANCI, FBL, FBXO46, FIP1L1, FIRRM, GAPVD1, GATAD2A, GCC1,
GDAP2, GLE1, GNAI3, GON4L, GPBP1L1, GTF3C2, HASPIN, HAUS8, HEATR1, HMGXB4, HNRNPF, HNRNPL, HNRNPUL1, INTS6, INTS7, IQCB1, IQGAP1, KDM2A, KDM5A, KDM6A, KIF11, KIF18A, KIF20B, KIFC1, KLHL36,
KNTC1, KPNB1, LIG1, LIG3, LINS1, LRBA, LRRK1, LSM8, M6PR, MALT1, MASTL, MBD2, MCM5, MCM6, MCM9, MIS18A, MIS18BP1, MMS22L, MOB1A, MRE11, MSH5, MTA2, MTFR2, NAT10, NCAPD2,
NCAPH, NCOA3, NEMP1, NEMP2, NFAT5, NFKB1, NIPBL, NPAT, NUP107, NUP153, NUP160, NUP205, NUP50, NUP62, NUP98, ORC1, OTULIN, PABPC1, PALB2, PATL1, PCBP2, PDCD11, PI4K2B, PIAS1, PIP5K1A,
PLAGL2, PLK4, POC5, POLD1, POLD3, POLG2, POLH, POLR3C, PPP4R3A, PRIM1, PRKDC, PRMT2IP, PROSER1, PROSER3, PRPF40A, PRRC2C, PTBP1, PTBP3, PUM3, QRICH1, QTRT2, R3HCC1L, RAB8A, RAD18, RAD51,
RALGPS2, RBBP8, RBM12, RBM27, RCC1, RCC2, REL, REST, RFWD3, RIC1, RMI2, RNF168, RNF4, RNF40, RORA-AS1, RSPRY1, SCAF11, SCAF4, SCAF8, SEC23IP, SERTAD2, SETD2, SETDB1, SETX, SF3A1,
SF3B3, SF3B4, SIN3A, SINHCAF, SLC60A2, SMARCC1, SMC3, SMC4, SNIP1, SNRNP200, SNRNP40, SNRPB, SNW1, SP1, SPG11, SRBD1, SRSF10, STIL, SUDS3, SUPT16H, SUZ12, TAF2, TASOR, TBCCD1, TCF20,
TCF3, TDP1, TEC, TENT2, TEX10, TGIF2, TGS1, THADA, TMPPE, TOE1, TOP1MT, TOP2A, TOPBP1, TP53, TPR, TROAP, TTF2, TTK, TUT7, UBAP2L, UBR5, UBXN7, USP37, UTP18, VIRMA,
VPS13B, WAPL, WDR26, WDR76, WRN, XPO5, XRCC5, XRN1, YTHDF2, ZBTB24, ZCCHC7, ZDHHC5, ZMYM5, ZNF207, ZNF217, ZNF264, ZNF280C, ZNF318, ZNF398, ZNF410, ZNF525, ZNF707, ZNF766, ZNF800, ZSCAN25

Kinase: CDK12 (cyclin dependent kinase 12)
